familial encephalopathy with neuroserpin inclusion bodies
Mus musculus, Rat Genome Database disease ontology annotations

A neurodegenerative disease that is characterized by intraneuronal inclusions of mutant neuroserpin resulting in progressive encephalopathy, dementia and seizures and has material basis in a mutation in the SERPINI1 gene inherited in an in autosomal dominant pattern.

Identifier: DOID:0050831
Synonyms: familial dementia with neuroserpin inclusion bodies; familial encephalopathy with Collins bodies; FENIB; SERPINI1-related disorder
Parent terms: is a autosomal dominant disease; is a Nervous System Heredodegenerative Disorders; is a Myoclonic Epilepsies
Evidence codes: IAGP association of genotype and phenotype; ISO sequence orthology

Genes annotated directly (2):
- Serpinb7 (serine (or cysteine) peptidase inhibitor, clade B, member 7): ISO PMID:16782060
- Serpini1 (serine (or cysteine) peptidase inhibitor, clade I, member 1): IAGP from MouseDO; ISO from CTD; ISO from OMIM; 1 more
